Relations of Saccharomyces cerevisiae MRPS28 in curated interaction databases, through Pathway Commons

MRPS28 interacts with CCR4 (BioGRID) [PMID 29158339]; CDC25 (IntAct) [PMID 16429126]; CDC27 (IntAct) [PMID 16429126]; EHD3 (IntAct/BioGRID) [PMID 11805826, 16429126]; IMD2 (IntAct) [PMID 16429126]; IMD3 (IntAct) [PMID 16429126]; MRP1 (IntAct) [PMID 16429126, 16554755]; MRPS12 (IntAct) [PMID 16429126, 16554755]; MRPS16 (IntAct/BioGRID) [PMID 16429126, 16554755]; MRPS17 (IntAct) [PMID 16429126, 16554755]; MRPS35 (IntAct/BioGRID) [PMID 16429126, 16554755]; MRPS5 (IntAct/BioGRID) [PMID 11805826, 16429126, 16554755]; MRPS9 (IntAct/BioGRID) [PMID 16429126, 16554755]; NAB2 (BioGRID) [PMID 19840948]; PSD2 (IntAct) [PMID 16429126]; PUS7 (IntAct) [PMID 16429126]; RAI1 (IntAct) [PMID 16429126]; RPL18A (IntAct) [PMID 16429126]; RPS17B (IntAct) [PMID 16429126]; RPS20 (IntAct) [PMID 16429126]; SSA1 (IntAct/BioGRID) [PMID 19536198]; SSA2 (IntAct) [PMID 19536198]; TAN1 (IntAct) [PMID 16429126]; UFD1 (IntAct) [PMID 16429126]; UTP20 (IntAct) [PMID 16429126].
MRPS28 interacts with VPS29 (IntAct) [PMID 16429126]; VPS35 (IntAct) [PMID 16429126].
MRPS28 is in a complex with EHD3 (IntAct) [PMID 14681455, 25609543, 28154081]; MRP1 (IntAct) [PMID 14681455, 25609543, 28154081]; MRPS12 (IntAct) [PMID 14681455, 25609543, 28154081]; MRPS16 (IntAct) [PMID 14681455, 25609543, 28154081]; MRPS17 (IntAct) [PMID 14681455, 25609543, 28154081]; MRPS35 (IntAct) [PMID 14681455, 25609543, 28154081]; MRPS5 (IntAct) [PMID 14681455, 25609543, 28154081]; MRPS9 (IntAct) [PMID 14681455, 25609543, 28154081].